surgery
Homo sapiens, Harmonizome dataset GeneRIF Biological Term Annotations

Set type: biological term
Association: gene-biological term associations from literature-supported statements describing functions of genes
Measurement: association by literature curation

Genes (307):
GH1, F2, E2F1, MIR21, FABP4, APOE, PRSS1, PPARG, NUSAP1, SCGB3A2, KIT, SLC2A3, KLF17, ERBB2, TFE3, EDN1, THBS1, MDC1, TNF, TBX21, MKI67, ICAM1, CCNB1, ADM, ESR2,
PF4, PGR, SOAT1, CA9, IL33R, VEGFA, BMP2, PYY, CTSB, CDKN2A, IL18, AGT, PROM1, TNNT2, LTA, TGFA, S100A12, C4A, HTR2A, TFPI2, GHSR, UMPS, FGF2, ANPEP, S100A4,
S100B, ROS1, PITX2, PNPLA3, NR3C1, HLA-DQB1, HSPB1, CEACAM7, MIR367, AGTR1, ITGB3, LIPC, NME1, BRCA2, HMOX1, UCP2, SCARB1, LEP, SPARC, HPSE, ACE, PTEN, INHBA, GCH1, TYMS,
LUM, SFTPB, RASSF1, ITGB1, EGFR, IGF1R, PPARD, AR, ERCC1, CRH, FGA, HSPA5, TNFSF11, IL2, F7, AGER, RETN, XAGE1B, CD44, MC4R, BRCA1, KCNH1, F13A1, MMP2, CYP2C9,
PDGFRB, F3, APC, THBD, CRYAB, ALK, CDH13, TLR4, PPARGC1A, MITF, PER3, AOC3, MMP9, ESR1, ACAN, HSPA1A, KRT20, TNNI3, SERPINE1, KRT19, APOA1, ATRX, RYR3, KIF21A, TNFRSF4,
FHIT, FHL5, GHRL, FTO, MBL2, FLT1, WNT1, NELFE, PABPC1, TNFRSF9, CAP1, CTSS, MIF, SELE, LCN2, TOR1A, CTNNB1, IRGM, GATA3, ADAM12, TP53, MIR215, MSTN, BIRC5, CST3,
CYP2C19, ABCG1, F5, AMH, CRP, ELANE, NPPA, TG, C4B, CKM, APOB, CD14, SMAD3, FAS, TGFBI, ZAP70, CYP4F2, FGB, TAS2R38, OPRM1, MAPT, ABCB1, VKORC1, GSK3B, BCL2A1,
RET, MUC1, MMP1, NFE2L2, FABP1, MUC2, NTS, REG4, IL2RA, ADIPOQ, MYH9, CCL20, KCNJ6, FABP2, NFKB1, ITGA2B, HAMP, PLAUR, IL1R2, AHSG, PTGS2, TIRAP, NOS3, AGR2, CXCL8,
GP1BB, BCL2, REN, HAVCR1, GNAS, NPPB, COL18A1, CHGB, IL1R1, IL10, VDR, COMT, CXCL12, MTTP, CAV1, IGF1, CHGA, SERPINC1, IL1B, STC1, LBP, TGFB1, CYP3A4, HIF1A, RBP4,
ATM, HLA-DRB1, UNC5B, CSF3, IL12B, TIMP1, HBA1, CNR1, NOS2, PCNA, C3, ADAMTS13, SEC62, VCAM1, PLAT, BDNF, IL3, TNXB, MME, HSPA4, LGALS3, IL4, CYP2D6, BRAF, EPO,
TSHR, SELL, DPYD, CALCR, PDGFA, GLP1R, AKR1B10, TLR2, SLC2A1, MET, SELP, CALCA, NOD2, ENG, CD86, KL, KCNE1, PROP1, BAX, TIMP2, TNNI1, SPP1, PLOD2, ANKH, B2M,
S100A14, FOS, SLC67A1, MGMT, APP, ITLN1, MMP7, DEFB1, PHF20, CCND1, HGF, HCRT, EPCAM, SLC1A5, TMSB4X, IL6, CX3CL1, UCP3, IL12A, DEFB4A, SLC2A9, CYP3A5, TSC22D3, CCR6, TNFRSF11A,
MIR221, FCN2, HSD11B1, SLC6A4, MACC1, NPPC, TREM1
